GO term: alpha-amylase activity
Species: Schizosaccharomyces pombe
Database: Gene Ontology annotations
Description: Catalysis of the endohydrolysis of (1->4)-alpha-D-glucosidic linkages in polysaccharides containing three or more alpha-(1->4)-linked D-glucose units.
Identifier: GO:0004556
Parent terms: is a amylase activity
Aspect: molecular function
Evidence codes: IEA electronic annotation

Genes annotated directly: enables, IEA (5):
aah2, aah3, mde5, SPOM_SPAC27E2.01, SPOM_SPCC11E10.09C
